Organism: Homo sapiens
Source: Rat Genome Database disease ontology annotations
Evidence codes: IAGP association of genotype and phenotype

Genes annotated directly (1):
- AIP (AHR interacting HSP90 co-chaperone): IAGP from ClinVar PMID:25741868

Disease: Symmetric Acroleukopathy
Identifier: DOID:9001520
Parent terms: is a pigmentation disease
